# PMC3102637-1471-2105-12-99-S2.XLSX-11 Sigpathways In AA P 0 001-Unnamed 57 TEAD1

Organism: Homo sapiens
Source: Enrichr library Rummagene transcription factors
Set type: gene sets mined from supplementary tables of open-access papers
Resource: https://rummagene.com/

Genes (10):
- ATP2B4 (ATPase plasma membrane Ca2+ transporting 4)
- DRD1 (dopamine receptor D1)
- EPHA6 (EPH receptor A6)
- HRH2 (histamine receptor H2)
- MYL6 (myosin light chain 6)
- PARVB (parvin beta)
- PRKCB (protein kinase C beta)
- PRKCG (protein kinase C gamma)
- RAP1A (RAP1A, member of RAS oncogene family)
- TCF7 (transcription factor 7)

Study: PMC3102637
